Organism: Homo sapiens
Source: Probes & Drugs

Targets (4):
- PHF19 (PHD finger protein 19): biochemical pActivity 4.94
- PRMT1 (protein arginine methyltransferase 1): biochemical pActivity 4.92
- EHMT2 (euchromatic histone lysine methyltransferase 2): biochemical pActivity 5.0
- CHD1 (chromodomain helicase DNA binding protein 1): biochemical pActivity 5.57

Compound: UNC10142
